ERC2
Homo sapiens, Harmonizome dataset Pathway Commons Protein-Protein Interactions

ELKS/RAB6-interacting/CAST family member 2.  (NCBI Entrez Gene Database, 26059)

Link: http://www.ncbi.nlm.nih.gov/gene/26059
Set type: interacting protein
Association: protein-protein associations from low-throughput or high-throughput protein-protein interaction data
Measurement: association by data aggregation

Genes (179):
ACTB, ALB, ALDOA, ANGPT2, ANKAR, ANXA2, ASPH, ATP1A1, ATP5F1A, ATP6V1G2, BOLA2, BPNT1, BSN, CAB39, CALB1, CALCOCO2, CALM1, CALU, CDIPT, CEP290, CKB, CKM, CKMT1A, CNTNAP2, CPLX1,
CRISPLD2, DCD, DDAH1, DNAJA1, DNM1, DPYSL2, DRC4, DSG1, DSP, DTD1, DYNLL1, ECH1, EEF1A1, EIF5A, EMD, ENO3, ERC1, EXOC1, EXOC4, FAR1, FBXO2, FH, FLG2, FLNA, FLNC,
FSCN1, FYCO1, GAPDH, GDI1, GDI2, GEMIN2, GEMIN4, GIT1, GNAI1, GPC4, GRB10, GRIP2, GSTM1, GUK1, HADHA, HADHB, HBA2, HIRIP3, HNRNPA2B1, HNRNPF, HRNR, HSP90AA1, HSPA5, HSPA6, HSPA8,
HSPA9, HSPB1, IGHG1, IQCB1, IQGAP3, ITGA11, LDHAL6A, LOX, LPCAT2, LSP1, LTN1, MAG, MAP1B, MAPRE1, MDH1, MRPL16, MSR1, MYB, MYH9, MYO1C, NAP1L1, NEFM, NUDT3, NUP188, OXCT1,
PAFAH1B1, PCLO, PCP4, PCP4L1, PEA15, PEBP1, PFDN2, PGAM1, PGD, PGK1, PPFIA1, PPFIA2, PPFIA3, PPFIA4, PPP3R1, PRDX1, PRKDC, PSMA1, PSMA2, PSMA3, PSMA4, PSMA5, PSMA6, PSMA7, PSMB1,
PSMB2, PSMB3, PSMB5, PSMB6, PSMB7, PTPN11, QDPR, RAB14, RAB1A, RAB35, RAB3C, RCN2, RIMS1, RNH1, RRBP1, SEC16A, SERPINH1, SGPL1, SH3BGRL2, SKP1, SLC25A3, SLC5A3, SMN2, SPATA24, SQOR,
STXBP1, SVOPL, SYN2, THBS1, TPI1, TRIM21, TUBA1A, TUBA1B, TUBA1C, TUBA4A, TUBA4B, TUBB, TUBB2A, TUBB3, TUBB4B, TUBB6, TUBB8, TWF2, UBC, UBE2K, UBE2V1, UBE3B, UCHL1, UNC13A, UNC13B,
VAMP2, XPOT, YBX1, YWHAB
